Relations of Homo sapiens DNAH6 in curated interaction databases, through Pathway Commons

DNAH6 interacts with BMI1 (IntAct) [PMID 34316702]; CORO1C (IntAct/BioGRID) [PMID 30021884]; DDX39A (BioGRID) [PMID 32393512]; GAN (BioGRID) [PMID 26460568]; HK1 (IntAct/BioGRID) [PMID 30021884]; RPL21 (IntAct/BioGRID) [PMID 30021884]; SEM1 (BioGRID) [PMID 24515614]; SLC26A11 (BioGRID) [PMID 35271311]; SPTAN1 (IntAct/BioGRID) [PMID 30021884]; SRPK2 (BioGRID) [PMID 26167880].